GO term: positive regulation of retinal ganglion cell axon guidance
Species: Mus musculus
Database: Gene Ontology annotations
Description: Any process that activates or increases the frequency, rate or extent of retinal ganglion cell axon guidance.
Identifier: GO:1902336
Synonyms: positive regulation of retinal ganglion cell axon pathfinding; up regulation of retinal ganglion cell axon guidance; up regulation of retinal ganglion cell axon pathfinding; up-regulation of retinal ganglion cell axon guidance; up-regulation of retinal ganglion cell axon pathfinding; upregulation of retinal ganglion cell axon guidance
Parent terms: is a regulation of retinal ganglion cell axon guidance; is a positive regulation of axon guidance
Regulates: positively regulates retinal ganglion cell axon guidance
Aspect: biological process
Evidence codes: IMP mutant phenotype

Genes annotated directly (1):
- Atoh7 (atonal bHLH transcription factor 7): involved in, IMP PMID:33712461
